Gene set: PMC1553448__F7
Species: Homo sapiens
Database: Harmonizome dataset PFOCR Pathway Figure Associations 2024
Description: Transcript expression of BMP signaling pathway members (Pathway Figure Optical Character Recognition, )
Study: PMC1553448
Link: https://pfocr.wikipathways.org/figures/PMC1553448__F7.html
Set type: pathway
Association: protein-pathway associations extracted from figures in published literature
Measurement: association by literature curation

Genes (11):
TGFBR1, ID3, TGFBR2, ID4, SMAD4, ID1, DCN, ID2, BMPR2, BMPR1A, TGFB2
